Organism: Homo sapiens
Source: Harmonizome
Protein substrates of kinases from published low-throughput and high-throughput phosphoproteomics studies

TRIO: PTK2
  trio Rho guanine nucleotide exchange factor.  (NCBI Entrez Gene Database, 7204)
SRMS: SRMS
  src-related kinase lacking C-terminal regulatory tyrosine and N-terminal myristylation sites.  (NCBI Entrez Gene Database, 6725)
SCYL2: CLTC, GTF3A
  SCY1-like 2 (S. cerevisiae).  (NCBI Entrez Gene Database, 55681)
PIM2: BAD, CDKN1A, MYC
  Pim-2 proto-oncogene, serine/threonine kinase. This gene encodes a protooncogene that acts as a serine/threonine protein kinase. Studies determined the encoded protein functions to prevent apoptosis and to promote cell survival.[provided by RefSeq, Nov 2009] (NCBI Entrez Gene Database, 11040)
MOS: ADRB2, MAP2K1, MOS, MYOD1, VIM
  v-mos Moloney murine sarcoma viral oncogene homolog. MOS is a serine/threonine kinase that activates the MAP kinase cascade through direct phosphorylation of the MAP kinase activator MEK (MAP2K1; MIM 176872) (Prasad et al., 2008 [PubMed 18246541]).[supplied by OMIM, Jul 2009] (NCBI Entrez Gene Database, 4342)
ARAF: BAD, MAP2K1, RGS12, SFN
  A-Raf proto-oncogene, serine/threonine kinase. This proto-oncogene belongs to the RAF subfamily of the Ser/Thr protein kinase family, and maybe involved in cell growth and development. Alternatively spliced transcript variants encoding different isoforms have been found for this gene.[provided by RefSeq, Jan 2012] (NCBI Entrez Gene Database, 369)
HIPK3: FADD, RUNX2
  homeodomain interacting protein kinase 3.  (NCBI Entrez Gene Database, 10114)
FRK: FOS, FRK, PTEN, RAC1
  fyn-related Src family tyrosine kinase. The protein encoded by this gene belongs to the TYR family of protein kinases. This tyrosine kinase is a nuclear protein and may function during G1 and S phase of the cell cycle and suppress growth. [provided by RefSeq, Jul 2008] (NCBI Entrez Gene Database, 2444)
NEK7: NEK9
  NIMA-related kinase 7. NIMA-related kinases share high amino acid sequence identity with the gene product of the Aspergillus nidulans 'never in mitosis A' gene, which controls initiation of mitosis.[supplied by OMIM, Jul 2002] (NCBI Entrez Gene Database, 140609)
CDC42BPG: SFN
  CDC42 binding protein kinase gamma (DMPK-like).  (NCBI Entrez Gene Database, 55561)
CDK20: CCNH, CDK2, CSNK2B, GTF2IRD1, CILK1
  cyclin-dependent kinase 20. The protein encoded by this gene contains a kinase domain most closely related to the cyclin-dependent protein kinases. The encoded kinase may activate cyclin-dependent kinase 2 and is involved in cell growth. Alternatively spliced transcript variants encoding distinct isoforms have been reported. [provided by RefSeq, Dec 2009] (NCBI Entrez Gene Database, 23552)
CDK18: YWHAZ
  cyclin-dependent kinase 18.  (NCBI Entrez Gene Database, 5129)

Collection: KEA Substrates of Kinases
